Organism: Saccharomyces cerevisiae S288C
Source: Gene Ontology annotations
Aspect: biological process
Evidence codes: IDA direct assay; IEA electronic annotation; IMP mutant phenotype

Genes annotated directly (4):
- RSC1 (RSC subunit protein RSC1): involved in, IMP PMID:12702296; IEA
- UME6 (DNA-binding transcriptional regulator UME6): involved in, IDA PMID:10545448
- RSC2 (Rsc2p): involved in, IMP PMID:12024034; IEA
- IME1 (transcription factor IME1): involved in, IDA PMID:10545448

Complexes and other annotated entities (1):
- IME1-UME6 transcription activation complex: involved in, IDA PMID:10545448

Further genes annotated to more specific terms (7):
- AMA1 (Ama1p)
- CDC15 (serine/threonine protein kinase CDC15)
- MDS3 (Mds3p)
- PDR16 (phosphatidylinositol transporter)
- SPO77 (Spo77p)
- SPS1 (putative serine/threonine protein kinase SPS1)
- SUB1 (chromatin-binding transcription coactivator SUB1)

GO term: regulation of sporulation resulting in formation of a cellular spore
Any process that modulates the frequency, rate or extent of spore formation.
Identifier: GO:0042173
Parent terms: is a regulation of sporulation
Regulates: regulates sporulation resulting in formation of a cellular spore
Child terms with annotated genes: negative regulation of sporulation resulting in formation of a cellular spore (3); regulation of sexual sporulation resulting in formation of a cellular spore (7); positive regulation of sporulation resulting in formation of a cellular spore (4)
